Curated Gene Ontology annotations of one organism
Evidence codes: ISS sequence or structural similarity

gas vesicle (cellular component, GO:0031411)
- gvpJ (Gas vesicle protein J): located in, ISS

Organism: Pseudanabaena galeata PCC 6901
